Organism: Homo sapiens
Source: Harmonizome dataset GeneRIF Biological Term Annotations
Set type: biological term
Association: gene-biological term associations from literature-supported statements describing functions of genes
Measurement: association by literature curation

Genes (94):
SLC25A20 GHRL AVPR1A ADRB2 MTTP AIF1 BMP4 ABCB11 LEP APLN RETN MLXIPL USF1 PNPLA2 TXNIP GSTM1 LIPC TEK ESR2 PPARG C3 APOC1 MUC16 APOA1 CEL
SULF2 ANGPTL3 MIR33A KRT18 APOB SCD IL10 MIR122 LPA IGFBP3 ACSL5 APOA4 FABP5 APOC3 PLA2G7 COL18A1 APOE MGAT4A PPARA CRP FGF21 ENTPD1 ACSL3 SCARB1 MIR126
LPL APOA5 ADIPOR2 INS PNPLA3 CPT1A LEPQTL1 LRP1 PRKCD IFNL3 FTO APOA2 ADAMTS13 LDLR PLIN1 PON1 GPT LIPE SELE CD36 OSBPL2 OSM MTHFR PLTP PNLIPRP2
LIPG ADRB3 ICAM1 IRF1 ANGPTL4 PPARGC1A IL18 VCAM1 SREBF1 MAOA MIR33B PTGS2 CETP APOL1 ADIPOQ IGF1 NAMPT GCKR NR1H3

Set: triglycerides
